PMC11876530-3214633.f4.pdf-118-ZNF404_ZNF404
Homo sapiens, Harmonizome dataset Rummagene Transcription Factor Associations 2026

Study: PMC11876530
Set type: transcription factor
Association: gene-transcription factor associations from automated text-mining of biomedical literature
Measurement: association by text-mining

Genes (45):
CPT1C, AP2S1, NOP53, PPP1R13L, PVR, SAE1, ZNF229, PRMT1, RUVBL2, PLA2G4C, TRPM4, PPM1N, NPAS1, KDELR1, OPA3, CALM3, RPS11, DMPK, TRAPPC6A, CLPTM1, CEACAM19, APOE, POLR1G, FOSB, PPP1R15A,
SNRPD2, SLC17A7, EML2, ARHGAP35, PNKP, FKRP, RPL18, ZNF227, NAPA, RELB, NUCB1, RPL13A, DACT3, BBC3, ZNF221, ZNF296, MEIS3, CARD8, DBP, SELENOW
